Factor: KAT5 (lysine acetyltransferase 5)
Species: Homo sapiens
Database: ChIP-Atlas target genes
Method: ChIP-seq peaks within 1 kb of the transcription start site, averaged over public experiments; at most 1,000 genes are listed

Genes ranked by mean peak score (1000):
MTRNR2L2 MTRNR2L8 RGPD2 RGPD1 NDUFS7 NME1-NME2 NME1 RNF139 MTRNR2L10 CIAO3 DYNC2I1 SSNA1 ANAPC2 SRCAP LOC730183 NUF2 RAE1 IFRD2 TBL3 SRRM1 RAD23A KBTBD6 STAU1 LOC101928764 MRFAP1
TRMT61B CLEC16A DPP9 COX19 BOLA1 YARS1 S100PBP NOC4L DDX51 ORMDL3 UBE3C TMEM208 NUP153 FBXL9P UCKL1 MRPS35 MYL5 BCAR3 ATP5ME TRUB1 ABCA3 TSEN2 SDHD PES1 RNF166
CTU2 ADPGK PDS5B MAPKAPK5 PAFAH2 EID2B EIF2S2 TMEM115 TATDN3 NSL1 ZNF721 PIGG GET4 MAF1 PKN2 PHF7 BAP1 USPL1 MITD1 HMGB1 SLC60A2 CLPTM1L BANP DAZAP1 PEX10
VPS28 MRPL55 ZNF497 STK25 MED15 FAM220A PBLD HNRNPH3 GTPBP6 ACOX3 THOC3 PSMF1 MRPS23 POLR2E MOK H2AC19 H2AC18 CSTF1 AURKA CCDC59 AP2B1 SACM1L CFAP251 UBAC1 TCTN3
MAGOHB TSSC4 EIF2D ACAD9 USP36 UQCRC1 MTHFSD TSC2 SF3A3 NTHL1 QTRT2 FUS CCDC191 MST1 EXOSC5 BCKDHA MRPL24 SPACA9 COMMD9 AK8 TCEA2 RPL8 RANBP2 PRKRIP1 FRA10AC1
RMDN3 ATP5PO ZNF148 WDR4 SNX17 SCNM1 LYSMD1 EIF2B4 CHMP4B SNRPB2 RBM15B PPIL4 MYL6B METAP1 SARAF RPS6KB2 EPS15L1 ATP9B CALM1 TAF3 SENP5 ADCK5 SNX18 PDE4A RFXANK
FBXL19 BORCS8 ZNF444 LETM1 EHD1 DRG2 AP2A2 ZNF169 ATP5MC1 RNF141 ATP5F1D UBXN6 SRSF7 SLC25A51 PANK4 MED11 TIMM22 SRRM3 RRM1 RAB1A FITM2 FAU UBE2V1 ZNF324B NOL11
SYMPK RNMT NR6A1 MRPL20 KANSL3 HINT3 FOXA3 MIMS1 CFAP43 USP42 LOC100289561 RBSN PCIF1 MFN2 CCDC150 CSRNP2 CTDP1 ZNF25 ZNF212 POLR2J3 GOLGA5 BRD3OS WDR54 HIRIP3 GTF2B
DHX40 C2orf81 AP3S2 AHCY POMZP3 CC2D1A BRME1 TRIT1 LTO1 KIF15 KIAA1143 HMGCL E4F1 ZGPAT TMEM127 STK32C PPRC1 NOL7 LRRC27 KLHL12 CIAO1 ARFRP1 ANGEL1 WBP2 RPS13
CLP1 MIB2 AP2M1 TMED9 POLG PFAS FBXO46 YJU2B UQCC4 SPTLC1 PA2G4 C1D RNF14 PPP1R12C NAA40 USP48 TRPC4AP SLC66A1 SCAF1 ATG16L1 AKR7A2 ATXN2L PNKD DFFA ATP5MJ
AAMP PASD1 NXF1 DPM2 DHX8 RPUSD4 MAP2K2 SIRAL1 RPS28 PTK6 NDUFA7 KAT5 CFAP54 ZNF554 XRCC2 RCE1 RABGGTB DYNC1H1 ARHGEF18 SAR1B MAP3K14 AP2S1 VPS29 RPL28 RGPD8
RGPD5 RAD9B FBXO31 SLC35E2B POLN OSCAR NDUFA3 HM13 HAUS3 DAGLA RPL12 LSM11 LRSAM1 IFT172 HEXD ACBD4 TRNAU1AP TBX6 CDK4 ARHGAP39 ZNF862 ZNF56P TSR3 TMEM59 RBM42
NAT10 MRM3 GNPTG GLOD4 FANCD2 DGAT1 ATG5 ZFPL1 LOC102724594 U2AF1 SURF6 RNH1 POLR2C LUC7L DYNC1LI2 DESI2 CLCN7 CDCA5 THOC6 NUP214 HCFC1R1 ZNF268 XRCC1 THAP7 RPL10A
SMARCA4 NEURL4 ATF1 ZNF550 SRSF11 LRRC40 WDR74 TLCD1 STK17A SMARCAL1 SEC13 NUDT15 CTU1 TXNL1 TAMM41 RAF1 MFSD8 BNIP1 ABHD18 ZNF337 ZNF133 USP14 TRIAP1 PPP4R3B IP6K1
DUS2 DDX28 CCDC86 C9orf72 BRAF VPS18 TBC1D14 SERTAD3 INPP5K HAUS5 FIS1 COMTD1 ATP6V1F WDR90 TRIM23 TRAPPC13 SPRYD4 SHLD3 METTL25B PPP4R3A ISG20L2 DMAP1 SUMO2 STMP1 SPPL3
SLC35E2A RNASEH2A PTPN23 NFAT5 MYBL1 CARS1 BIRC5 NAE1 IPO11 GCLM RPL38 RBM7 PRPF39 LRWD1 LAMP1 GPD1L DNM1L CNOT4 C11orf71 ALKBH4 ZNF274 RPGRIP1L RAB5C FTO PABIR1
CSTPP1 RPS21 RBM17 MAPKAPK3 KNL1 DNAJC24 DGKZ DCDC1 UNK POLDIP3 MED9 CLINT1 CASTOR2 EIF2B3 COA3 CNTD1 STX18 PRICKLE4 IQCC FRS3 USP8 SLC35E1 RABGGTA LUC7L3 DDI2
CAPN10 VTA1 SEMA3B NMBR MYCBP JUNB INTS6 DUS3L DPF2 CNEP1R1 WDR87 UBA52 TOR2A SIPA1L3 SF3B5 RPS5 RHOT1 MRPL38 MCOLN1 KIF22 FMNL3 FAM227B DTWD1 CWC25 CTF1
CAAP1 ATP6V0D1 RSAD1 LOC112694756 KAT2A ZNG1F ZNG1E ZNG1C ATXN1L ATP5MC2 OMA1 MRPS15 DAB1 BTRC ANKRD26 ZNF354A TRIP4 RABAC1 PMPCB PIGU LMNB2 GTF2H3 EIF2B1 DNAJC5 ZNF446
TRAK2 STRADB RAB1B IPO13 HSP90AB1 GEMIN6 DNAJC11 TNFAIP1 NPAS4 MLLT10 IFT20 GSPT1 DSN1 TOP3B SLC3A2 MRFAP1L1 FAM168B EIF4G2 COMMD1 CCT4 VCPKMT TRAPPC3 SNRPD3 JUND GUCD1
ECH1 DEF6 ZC3H10 TMEM95 TDRD7 SLX1B SLX1A SIK3 RFX1 RAB18 FOXK1 CC2D1B BOLA2B BOLA2-SMG1P6 BOLA2 IFT70A TRAPPC5 TFEB PSMB2 NDUFS3 MAZ MARCHF8 KBTBD4 HMGN2 DCAF8
CDC6 ABCF3 SELENOH NFX1 LATS1 BLTP1 EMC8 CRTC2 CRK COX4I1 ZNF790 ZNF345 XPNPEP3 VAPB TXNDC9 ST13 SMIM10L1 SHPK RAB8A PRH1-TAS2R14 PCBP2 NOP14 MAT2A GRK4 GMCL1
EIF5B CTNS CTCF CMTR1 CDC34 AMDHD2 TMEM181 SNRPC RRP1 PHF12 NPRL3 GRB2 EIF1 ALG14 POMK PEX26 MLST8 CNOT1 CCT8 CCDC90B CCDC77 ARRDC2 ACTN4 ABLIM2 AASDH
ZNF782 TOB1 PTPN4 PRKN PRDX1 PACRG NUP188 MATCAP2 DOLK DIP2B AKAP8 UBE2R2 UBE2J2 SNAP47 RABL6 OXNAD1 MICOS13 LMBRD1 KIAA1191 JMJD4 HSD11B1L DPH3 C8orf76 ZSCAN22 YME1L1
TIPE2 RAD9A RABL2A NUFIP1 NMRAL1 MVB12A HSPH1 HMOX2 GPALPP1 CFL1 ARPC3 ZNF132 WDR36 RTEL1 POLK NOLC1 MYDGF MRO FZR1 CERT1 CCDC57 AOPEP ZSCAN32 ZNF174 SRP54
SPAG16 SNRPE SERBP1 RPL36 PRKAR1B PLEKHF2 PAPOLA MRPL21 IGHMBP2 GOPC SLC37A3 SLC25A11 RPLP1 RNF167 PCID2 NDUFV2 CUL4A CLBA1 CIAO2A ZNG1A ZNF324 WIZ RPL18A POLA2 GRK5
FASTKD1 EOLA2 DCP1A CHLSN VPS4B IFT54 TPT1 TMEM170A SPG7 SIX5 SF3A2 RPP30 RGPD6 PURB PLEKHJ1 PALB2 MRPS17 HERPUD1 EIF3G DDX1 DCTN5 CAPN15 ZNF500 ZCCHC7 UVSSA
SCRIB RPL27A R3HCC1 PNPLA6 NUP133 NACC1 GRWD1 GAA FBXW7 DIAPH1 AAR2 ZNF749 YWHAG TSPAN4 TMEM160 THOP1 RANGAP1 POM121 POLR2L NCLN GNE GARIN5A EMC10 COX18 ZNF428
ZNF354C THUMPD1 THRAP3 RPS15 RPP21 NRAS NFKBIA NEDD8-MDP1 NEDD8 MDN1 MAP4K5 MAN1B1 HS1BP3 HEXIM2 GMPR2 ATL1 ATG7 ATG4C ZNF277 UCHL5 TMEM250 SYN1 SERTAD1 RO60 RNF32
PMPCA MRPS26 MAP3K2 GPATCH1 FASN ENTR1 ELP6 DOCK4 DNAJC25-GNG10 DNAJC25 DHRS13 CALCOCO1 SKP2 RPL35 RFC1 RABL2B NDUFV1 MKS1 MKRN2 MICU2 LMBRD2 CCNT2 C6orf136 BCAS3 ARPC5L
ZNF26 ZBTB17 VIPAS39 TSFM SAP30 POLR2J NEK10 LOC100287896 LIPT2 FBXW9 CSPP1 CKS2 C5orf24 AKAP1 AHSA1 WIPF2 STOML2 PLD6 NDUFA6 INTS2 ATRN TTC33 THYN1 THAP11 STK10
SCAMP4 PRPF38A PGAM1 ORC1 NCOA5 MAP1LC3B FAM53C EFTUD2 COASY CDC25C DNAAF19 ATXN7L2 ADAT3 ACAD8 ZSCAN18 UIMC1 TERF2 RPS3A OBI1 ITPR1 EID2 CNOT6 CLK4 CCAR2 ZNF576
WDR24 UPK2 TSACC NPRL2 LTBP2 IRGQ EEF1AKMT1 CYB561D2 CCT3 ZNF605 TECPR2 SPOCD1 SLC35B4 SCAP RBL2 INTS10 GMPPA DDX19A CSNK1A1 CINP ZDHHC3 VPS8 TUBB4B TMTC3 PRCC
PPP1R15B LSM10 HASPIN GDPD1 FEM1A EXOSC7 COQ9 CIAPIN1 CEP290 CATSPERG YTHDC1 WRN UBR4 TMEM101 SPDYE14 SPDYE10 SNRPD1 RPL26L1 PURG PRRC2C PPP6C NEK11 MKNK2 M6PR LEMD2
KLRG1 HBS1L GOSR1 EIF4A1 PHAF1 BTBD10 ASTE1 ZCWPW2 SF3B2 SDHAF3 POR JOSD2 INO80B CRB1 CDIPT AZI2 AUH AEBP2 XPO5 SKIC8 VPS37A UBE2O SPTAN1 RBBP5 POLH
MTRNR2L6 MIF4GD LONP1 ISCU CNOT7 CATSPERD BICD2 AANAT TMEM186 SPRTN RALBP1 PNPLA8 PMM2 NRL MED23 ILF3 GPSM3 EXOC8 DCAF11 CENPS-CORT CENPS CASP2 ZNFX1 ZNF692 ZCCHC8
THAP1 TERF2IP TBP SDCBP2 RNF170 RAP2B PSMB1 PELP1 KARS1 HOOK3 GID8 DIDO1 ZNF628 WDR81 SNF8 NCOA4 KLHDC10 FBXW5 DAGLB C8G C16orf46 ZFR WDR38 NTAN1 MZF1
EIF4A3 CYCS COXFA4L3 BAX ZNF699 ZBTB4 UBA2 TMEM183A RPL5 PTBP1 POLR2A POFUT2 MRPL4 MEA1 KLHDC3 AKT2 WDR62 TMEM41A TJAP1 THAP8 SPOP SMARCC1 SLC39A3 SF3B6 SAMD4B
RTF2 RPL23A RIDA POP1 PHF14 PHF13 OSGEP MRPL2 LSM2 KLC4 FAM228B COQ8A CFAP410 APEX1 ZNF84 YEATS4 TBCCD1 SNUPN SETDB2 RAPGEF1 PIGO OVCA2 NUP54 LDAH HINFP
DNAJB11 CAB39L ZNF180 SUPV3L1 SMIM11B SMIM11 POMT2 POLRMT PCNX4 LRRC47 GSTZ1 GPATCH3 E2F4 DYNLL1 CHAF1A AIRIM ATP5MF-PTCD1 ATP5MF ARPC2 ZNRD2 ZNF17 ZC3H14 TTLL5 TRIM37 TIGD4
